Organism: Danio rerio
Source: Alliance of Genome Resources disease annotations
Evidence codes: IEA electronic annotation

Associated genes (1):
- bfsp2 (beaded filament structural protein 2, phakinin): implicated via orthology, IEA based on BFSP2 (Hsa)

Disease: cataract 12 multiple types
A cataract that has material basis in heterozygous mutation in the gene encoding beaded filament structural protein-2 (BFSP2) on chromosome 3q22.
Identifier: DOID:0110239
Synonyms: autosomal dominant cataract, multiple types 1; BFSP2-RELATED CONDITION; CTRCT12
Parent terms: is a autosomal dominant disease; is a cataract
